# PMC3457980-pone.0046251.s010.docx-0-Supplementary Table S3 Commonly Identified DEGs After FUS EWS Or TAF15 Knock-Down 5

Organism: Homo sapiens
Source: Enrichr library Rummagene signatures
Set type: gene sets mined from supplementary tables of open-access papers
Resource: https://rummagene.com/

Labelled down (20):
- IL20RB (interleukin 20 receptor subunit beta)
- SNN (stannin)
- ZCCHC12 (zinc finger CCHC-type containing 12)
- ZCCHC18 (zinc finger CCHC-type containing 18)
- PTGS2 (prostaglandin-endoperoxide synthase 2)
- VEGFA (vascular endothelial growth factor A)
- MYLK2 (myosin light chain kinase 2)
- NEDD9 (neural precursor cell expressed, developmentally down-regulated 9)
- SULT4A1 (sulfotransferase family 4A member 1)
- TASL (TLR adaptor interacting with endolysosomal SLC15A4)
- LRTM2 (leucine rich repeat transmembrane protein 2)
- SLC7A11 (solute carrier family 7 member 11)
- TNC (tenascin C)
- PALD1 (phosphatase domain containing paladin 1)
- SPATA33 (spermatogenesis associated 33)
- CPLX1 (complexin 1)
- DNAL1 (dynein axonemal light chain 1)
- CSTF3 (cleavage stimulation factor subunit 3)
- GRIN1 (glutamate ionotropic receptor NMDA type subunit 1)
- AGFG1 (ArfGAP with FG repeats 1)

Study: PMC3457980
